Organism: Homo sapiens
Source: Harmonizome dataset HMDB Metabolites of Enzymes
Set type: metabolite
Association: protein-metabolite associations by manual literature curation
Measurement: association by literature curation

Genes (34):
- CD36 (CD36 molecule (CD36 blood group))
- PNPLA3 (patatin like domain 3, 1-acylglycerol-3-phosphate O-acyltransferase)
- PNLIP (pancreatic lipase)
- LPL (lipoprotein lipase)
- APOE (apolipoprotein E)
- PNLIPRP1 (pancreatic lipase related protein 1)
- APOC3 (apolipoprotein C3)
- CPT1A (carnitine palmitoyltransferase 1A)
- LIPG (lipase G, endothelial type)
- MTTP (microsomal triglyceride transfer protein)
- CEL (carboxyl ester lipase)
- CPT2 (carnitine palmitoyltransferase 2)
- CPT1B (carnitine palmitoyltransferase 1B)
- CETP (cholesteryl ester transfer protein)
- SLC27A1 (solute carrier family 27 member 1)
- LIPA (lipase A, lysosomal acid type)
- APOA1 (apolipoprotein A1)
- PNLIPRP2 (pancreatic lipase related protein 2 (gene/pseudogene))
- MOGAT3 (monoacylglycerol O-acyltransferase 3)
- APOA5 (apolipoprotein A5)
- PNPLA4 (patatin like domain 4, phospholipase and triacylglycerol lipase)
- DGAT2 (diacylglycerol O-acyltransferase 2)
- LIPE (lipase E, hormone sensitive type)
- PLB1 (phospholipase B1)
- P4HB (prolyl 4-hydroxylase subunit beta)
- APOB (apolipoprotein B)
- MGLL (monoglyceride lipase)
- APOA4 (apolipoprotein A4)
- CES1 (carboxylesterase 1)
- MOGAT2 (monoacylglycerol O-acyltransferase 2)
- LIPF (lipase F, gastric type)
- MOGAT1 (monoacylglycerol O-acyltransferase 1)
- LIPC (lipase C, hepatic type)
- DGAT1 (diacylglycerol O-acyltransferase 1)

Set: TG(16:0/22:6(4Z,7Z,10Z,13Z,16Z,19Z)/20:2n6)
Link: http://www.hmdb.ca/metabolites/HMDB44628
